# MP_SHORT_STERNUM

Organism: Mus musculus
Source: MSigDB 2026.2.Mm, Mammalian Phenotype Ontology

reduced length of the long flat bone of the chest which articulates with clavicle and first seven rib pairs

Members (29):
- Sulf1 (sulfatase 1)
- Smarcad1 (SNF2 related chromatin remodeling ATPase with DExD box 1)
- Myf5 (myogenic factor 5)
- Pds5b (PDS5 cohesin associated factor B)
- Dchs1 (dachsous cadherin related 1)
- Fgf9 (fibroblast growth factor 9)
- Bpnt2 (3'(2'), 5'-bisphosphate nucleotidase 2)
- En1 (engrailed 1)
- Igf2r (insulin-like growth factor 2 receptor)
- Sik3 (SIK family kinase 3)
- Gli3 (GLI-Kruppel family member GLI3)
- Irf6 (interferon regulatory factor 6)
- Fgfrl1 (fibroblast growth factor receptor-like 1)
- Gli2 (GLI-Kruppel family member GLI2)
- Tmem107 (transmembrane protein 107)
- Col27a1 (collagen, type XXVII, alpha 1)
- Fat4 (FAT atypical cadherin 4)
- Pthlh (parathyroid hormone-like peptide)
- Trps1 (transcriptional repressor GATA binding 1)
- Sox5 (SRY (sex determining region Y)-box 5)
- Sox9 (SRY (sex determining region Y)-box 9)
- Chuk (conserved helix-loop-helix ubiquitous kinase)
- Myog (myogenin)
- Mks1 (MKS transition zone complex subunit 1)
- Cacna1s (calcium channel, voltage-dependent, L type, alpha 1S subunit)
- Ccn2 (cellular communication network factor 2)
- Psip1 (PC4 and SFRS1 interacting protein 1)
- Zeb1 (zinc finger E-box binding homeobox 1)
- Psen1 (presenilin 1)

Exact source: MP:0004321
